Activated memory CD8+ T cell, Peripheral blood
Homo sapiens, CellMarker 2.0

Papers: Single Cell Analysis of Blood Mononuclear Cells Stimulated Through Either LPS or Anti-CD3 and Anti-CD28. Frontiers in immunology 2021 (PMID 33815388)
Tissue: Peripheral blood
Condition: normal

Marker genes (3):
- CD8A (CD8 subunit alpha): reported as CD8; experiment (PMID 33815388)
- CD45RO: experiment (PMID 33815388)
- CD69 (CD69 molecule): experiment (PMID 33815388)
